GO term: pyruvate carboxylase activity
Species: Saccharomyces cerevisiae S288C
Database: Gene Ontology annotations
Description: Catalysis of the reaction: ATP + bicarbonate + pyruvate = ADP + 2 H+ + oxaloacetate + phosphate.
Identifier: GO:0004736
Parent terms: is a ligase activity, forming carbon-carbon bonds
Aspect: molecular function
Evidence codes: IBA biological aspect of ancestor; IEA electronic annotation; IMP mutant phenotype; RCA reviewed computational analysis

Genes annotated directly (2):
- PYC1 (pyruvate carboxylase 1): enables, IMP PMID:2039506; IEA; IBA; RCA (part of L-aspartate biosynthetic process; occurs in cytosol; has input pyruvate; has input hydrogencarbonate; has input ATP(4-)); 4 more
- PYC2 (pyruvate carboxylase 2): enables, IMP PMID:2039506; IEA; IBA; RCA (part of L-aspartate biosynthetic process; occurs in cytosol; has input pyruvate; has input hydrogencarbonate; has input ATP(4-)); 4 more
